GO term: protein folding in endoplasmic reticulum
Species: Gallus gallus
Database: Gene Ontology annotations
Description: A protein folding process that takes place in the endoplasmic reticulum (ER). Secreted, plasma membrane and organelle proteins are folded in the ER, assisted by chaperones and foldases (protein disulphide isomerases), and additional factors required for optimal folding (ATP, Ca2+ and an oxidizing environment to allow disulfide bond formation).
Identifier: GO:0034975
Synonyms: oxidative protein folding; protein folding in ER
Parent terms: is a protein folding
Aspect: biological process
Evidence codes: IBA biological aspect of ancestor; IEA electronic annotation

Genes annotated directly (6):
- P4HB (prolyl 4-hydroxylase subunit beta): involved in, IEA
- ERO1B (endoplasmic reticulum oxidoreductase 1 beta): involved in, IEA; IBA
- ERO1A (endoplasmic reticulum oxidoreductase 1 alpha): involved in, IEA; IBA
- ERP29 (endoplasmic reticulum protein 29): involved in, IBA
- DNAJC10 (DnaJ heat shock protein family (Hsp40) member C10): involved in, IEA
- DNAJC3 (DnaJ heat shock protein family (Hsp40) member C3): involved in, IBA
